# base-excision repair

Organism: Gallus gallus
Source: Gene Ontology annotations
Aspect: biological process
Evidence codes: IBA biological aspect of ancestor; IEA electronic annotation; ISS sequence or structural similarity

In base excision repair, an altered base is removed by a DNA glycosylase enzyme, followed by excision of the resulting sugar phosphate. The small gap left in the DNA helix is filled in by the sequential action of DNA polymerase and DNA ligase.

Genes annotated directly (5):
- DNA2 (DNA replication helicase/nuclease 2): involved in, IEA; ISS
- POLB (DNA polymerase beta): involved in, IBA; IEA
- USP47 (ubiquitin specific peptidase 47): involved in, ISS; IEA
- XNDC1N (Xrcc1 N-terminal domain containing 1): involved in, IBA
- XPA (XPA, DNA damage recognition and repair factor): involved in, IBA

Genes annotated directly: involved in, IEA; IBA (4):
MUTYH NEIL1 NEIL3 SMUG1

Genes annotated directly: involved in, IEA (18):
ERCC6, FEN1, LIG1, LIG3, LIG4, MBD4, MPG, NEIL2, NTHL1, OGG1, POLG, POLQ, RPA1, RPA2, TDG, UNG, WRN, XRCC4

Further genes annotated to more specific terms (3):
POLD1, POLL, POLE

Identifier: GO:0006284
Synonyms: BER
Parent terms: is a DNA repair
Child terms with annotated genes: base-excision repair, AP site formation (4); base-excision repair, gap-filling (3)
